Organism: Homo sapiens
Source: Enrichr library DSigDB
Set type: genes related to a drug: targets, kinase assay hits, perturbation signatures and literature links
Resource: http://tanlab.ucdenver.edu/DSigDB/DSigDBv1.0/

Genes (11):
- BLM (BLM RecQ like helicase)
- CYP2C19 (cytochrome P450 family 2 subfamily C member 19)
- CYP2C9 (cytochrome P450 family 2 subfamily C member 9)
- DRD3 (dopamine receptor D3)
- ESR1 (estrogen receptor 1)
- GNAI1 (G protein subunit alpha i1)
- POLK (DNA polymerase kappa)
- PPARG (peroxisome proliferator activated receptor gamma)
- RGS12 (regulator of G protein signaling 12)
- SLC22A6 (solute carrier family 22 member 6)
- UGT2B15 (UDP glucuronosyltransferase family 2 member B15)

Gene list: fluorescein CTD 00007300
